Organism: Rattus norvegicus
Source: Rat Genome Database disease ontology annotations (part 2 of 2)
Evidence codes: IAGP association of genotype and phenotype; IEP expression pattern; IMP mutant phenotype; ISO sequence orthology

Genes annotated directly, continued:
- Ntrk1: ISO from ClinVar PMID:10861667
- Loxhd1 (lipoxygenase homology PLAT domains 1): ISO from ClinVar PMID:24033266
- Flna: ISO from ClinVar PMID:25741868
- Ehmt1: ISO from ClinVar PMID:25741868
- Eln: ISO from ClinVar PMID:25741868
- Mefv: ISO from ClinVar PMID:10090880
- Pus7: ISO from ClinVar PMID:25741868
- Wdr81: ISO from ClinVar PMID:25741868
- Ass1: ISO from ClinVar PMID:35433176
- Echs1: ISO from ClinVar PMID:25741868
- Ctr9: ISO from ClinVar PMID:25741868
- Fkrp: ISO from ClinVar PMID:25741868
- Set: ISO from ClinVar PMID:25741868
- Smarca4: ISO from ClinVar PMID:25741868
- Csf1r (colony stimulating factor 1 receptor): ISO from ClinVar PMID:22197934
- Bmper: ISO from ClinVar PMID:25741868
- Otc: ISO from ClinVar PMID:25741868
- Lama5: ISO from ClinVar PMID:25741868
- Cc2d2a: ISO from ClinVar PMID:16199547
- Trnt1: ISO from ClinVar PMID:28492532
- Odad2: ISO from ClinVar PMID:25741868
- Nxn: ISO from ClinVar PMID:25741868
- Med12: ISO from ClinVar PMID:25741868
- Tbck: ISO from ClinVar PMID:25741868
- Col4a2: ISO from ClinVar PMID:22209247
- Fam111a: ISO from ClinVar PMID:25741868
- Mylk: ISO from ClinVar PMID:25741868
- Tafazzin: ISO from ClinVar PMID:25741868
- Dhx30: ISO from ClinVar PMID:25741868
- Map2k1: ISO from ClinVar PMID:12370306
- Brca2 (BRCA2, DNA repair associated): ISO from ClinVar PMID:11802209
- Col7a1 (collagen type VII alpha 1 chain): ISO from ClinVar PMID:12787275
- Wdr35: ISO from ClinVar PMID:25741868
- Kmt2a: ISO from ClinVar PMID:22795537
- Phkb: ISO from ClinVar PMID:16199547
- Stag2: ISO from ClinVar PMID:28492532
- Trappc9: ISO from ClinVar PMID:25741868
- Ext1: ISO from ClinVar PMID:17041877
- Cacna1a: ISO from ClinVar PMID:11439943
- Idua: ISO from ClinVar PMID:25741868
- Gh1<sdr>: IAGP PMID:2152867
- Trip11 (thyroid hormone receptor interactor 11): ISO from ClinVar PMID:25741868
- Smc1a: ISO from ClinVar PMID:17273969
- Scn2a: ISO from ClinVar PMID:18414213
- Bap1: ISO from ClinVar PMID:25741868
- Stt3a: ISO from ClinVar PMID:25741868
- Zfp292: ISO from ClinVar PMID:25741868
- Ttbk1: ISO from ClinVar PMID:25741868
- Naa15: ISO from ClinVar PMID:25741868
- Zbtb18 (zinc finger and BTB domain containing 18): ISO from ClinVar PMID:25741868
- Prmt9: ISO from ClinVar PMID:25741868
- Smarcal1: ISO from ClinVar PMID:11799392
- Trim37: ISO PMID:10888877; ISO from ClinVar PMID:25741868
- Tspear (thrombospondin-type laminin G domain and EAR repeats): ISO from ClinVar PMID:24033266
- Gck: ISO from ClinVar PMID:27269892
- Faslg: ISO from ClinVar PMID:28492532
- Hivep2: ISO from ClinVar PMID:12527760
- Prkar1a: ISO from ClinVar PMID:21651393
- Rit1: ISO from ClinVar PMID:23791108
- Vars2: ISO from ClinVar PMID:12345
- Las1l: ISO from ClinVar PMID:25741868
- Lmbrd1: ISO from ClinVar PMID:28492532
- Taok1 (TAO kinase 1): ISO from ClinVar PMID:25741868
- Kmt2e: ISO from ClinVar PMID:25741868
- Ocrl: ISO from ClinVar PMID:21031565
- Krt9: ISO from ClinVar PMID:22262370
- Ghrl: ISO PMID:20861603
- Ptch1: ISO from ClinVar PMID:25637381
- Ogt: ISO from ClinVar PMID:25741868
- Arid1b (AT-rich interaction domain 1B): ISO from ClinVar PMID:10361086
- Med13: ISO from ClinVar PMID:25741868
- Tlr9 (toll-like receptor 9): ISO from ClinVar PMID:32641753
- Ankrd17: ISO from ClinVar PMID:25741868
- Mettl23: ISO from ClinVar PMID:25741868
- Blm: ISO from ClinVar PMID:17407155
- Fat4: ISO from ClinVar PMID:25741868
- Atrx (ATRX, chromatin remodeler): ISO from ClinVar PMID:21267006
- Pign (phosphatidylinositol glycan anchor biosynthesis, class N): ISO from ClinVar PMID:28492532
- Tuba1b (tubulin, alpha 1B): ISO from ClinVar PMID:25741868
- Ank2: ISO from ClinVar PMID:25741868
- Wwox<lde>: IAGP PMID:17803050; IAGP PMID:18676360; IAGP PMID:19500159
- Kcnj2: ISO from ClinVar PMID:12148092
- Gnptab: ISO from ClinVar PMID:16199547
- Grcc10: ISO from ClinVar PMID:21937992
- Sox9: ISO from ClinVar PMID:25741868
- Pnpo: ISO from ClinVar PMID:17216302
- Ddx41: ISO from ClinVar PMID:25741868
- Gnas: ISO from ClinVar PMID:10980525
- Ccn2: ISO PMID:11237711
- Ywhae: ISO from ClinVar PMID:25741868
- Ror2: ISO from ClinVar PMID:10932186
- Fbn2: ISO from ClinVar PMID:30311386
- Pcsk1: ISO PMID:12145326
- Tab2: ISO from ClinVar PMID:25741868
- Tubb5: ISO from ClinVar PMID:25741868
- Ago2: ISO from ClinVar PMID:25741868
- Abl1: ISO from ClinVar PMID:20841568
- Traip: ISO from CTD PMID:26595769
- Col2a1: ISO from ClinVar PMID:15895462; ISO PMID:18678883
- Ghr: ISO from ClinVar PMID:14594108; ISO PMID:9373455; ISO PMID:9814495 | treatment, ISO PMID:22026923
- Slc25a24: ISO from ClinVar PMID:25741868
- Cntnap2: ISO from ClinVar PMID:19896112
- Shank3: ISO from ClinVar PMID:25188300
- Evc2: ISO from ClinVar PMID:10700184
- Fgf10: ISO from ClinVar PMID:25741868
- Pnkp: ISO from ClinVar PMID:20118933
- Chrnb2: ISO from ClinVar PMID:26467025
- Scn3a: ISO from ClinVar PMID:28492532
- Nlrp3: ISO from ClinVar PMID:11687797
- Papss2 (3'-phosphoadenosine 5'-phosphosulfate synthase 2): ISO from ClinVar PMID:25741868
- Plk4: ISO from CTD PMID:25344692
- Tg: IAGP PMID:10760744; ISO from CTD PMID:24582622 | treatment, IAGP PMID:16365524
- Fzd2: ISO from ClinVar PMID:28492532
- Kcnv2: ISO from ClinVar PMID:17896311
- Gnai2: ISO from ClinVar PMID:35101336
- Srrt: ISO from ClinVar PMID:25741868
- Fra10ac1 (FRA10A associated CGG repeat 1): ISO from ClinVar PMID:25741868
- Hesx1: ISO from ClinVar PMID:10599689
- Kcnq5: ISO from ClinVar PMID:28492532
- Ddx3x: ISO from ClinVar PMID:22722829
- Col11a2: ISO from OMIA PMID:23527306
- Cnot3: ISO from ClinVar PMID:25741868
- Tshr<em1Mlit>: IMP PMID:29507327
- Dstyk: ISO from ClinVar PMID:27657687
- Polg: ISO from ClinVar PMID:11431686
- Foxg1: ISO from ClinVar PMID:1356269
- Kif7 (kinesin family member 7): ISO from ClinVar PMID:19666503
- Mcm8: ISO from ClinVar PMID:31042289
- Lbr (lamin B receptor): ISO from ClinVar PMID:25741868
- Tnfrsf1a: ISO from ClinVar PMID:25741868
- Pdha1: ISO from ClinVar PMID:25741868
- Itpr1: ISO from ClinVar PMID:12824425
- Fn1: ISO from ClinVar PMID:25741868
- Zap70: ISO from ClinVar PMID:25741868
- Dnmt3a: ISO from ClinVar; ISO from CTD PMID:30478443
- Kcna1: ISO from ClinVar PMID:23349320
- Flnb: ISO from ClinVar PMID:16752402
- Epg5: ISO from ClinVar PMID:25741868
- Asxl3: ISO from ClinVar PMID:25741868
- Aspm: ISO from ClinVar PMID:19028728
- Pmp22: ISO from ClinVar PMID:10399754
- Tgfbr2: ISO from ClinVar PMID:25741868
- Kdm5c: ISO from ClinVar PMID:15586325
- Pah: ISO from ClinVar PMID:10479481
- Hapln1: ISO from CTD PMID:9988279; ISO PMID:9988279
- Sbds: ISO from ClinVar PMID:12496757
- Ctcf: ISO from ClinVar PMID:25741868
- Gpr161: ISO from ClinVar PMID:25322266
- Brf1: ISO from ClinVar PMID:25561519
- Gaa: ISO from ClinVar PMID:11949932
- Ercc6: ISO from ClinVar PMID:10767341
- Gatad2b: ISO from ClinVar PMID:25741868
- Gstm4: treatment, ISO PMID:24285747
- Kdm1a: ISO from ClinVar PMID:25741868
- Tango2: ISO from ClinVar PMID:25741868
- Spop: ISO from ClinVar PMID:25741868
- Smpd1: ISO from ClinVar PMID:12369017
- Kif22: ISO from ClinVar PMID:22152677
- Opa1: ISO from ClinVar PMID:17722006
- Gata6: ISO from ClinVar PMID:25741868
- Calm1: ISO from ClinVar PMID:25741868
- Pou1f1: ISO from ClinVar PMID:15928241
- Ihh: ISO from ClinVar PMID:25741868
- Rnaseh2a: ISO from ClinVar PMID:25741868
- Kmt2d: ISO from ClinVar PMID:21280141
- Dmd: ISO from ClinVar PMID:11524473
- Med13l (mediator complex subunit 13L): ISO from ClinVar PMID:25741868
- Wdr19: ISO from ClinVar PMID:23683095
- Fbxw11: ISO from ClinVar PMID:25741868
- Pitx1: ISO from ClinVar PMID:25741868
- Arsa: ISO from ClinVar PMID:10477432
- Mbtps2: ISO from ClinVar PMID:28492532
- Hdac8: ISO from ClinVar PMID:21320778
- Arsb: ISO from ClinVar PMID:10923267
- Grin2b: ISO from ClinVar PMID:25741868
- Kdm5b: ISO from ClinVar PMID:25741868
- Prkg2: IAGP PMID:15466490; IAGP PMID:19149413
- Recql4: ISO from ClinVar PMID:25741868
- Slc25a12: ISO from ClinVar PMID:28492532
- Lonp1: ISO from ClinVar PMID:25741868
- Arsl: ISO from ClinVar PMID:16199547
- Gnb1: ISO from ClinVar PMID:25741868
- Armc9: ISO from ClinVar PMID:25741868
- Dnajc21: ISO from ClinVar PMID:25741868
- Extl3: ISO from ClinVar PMID:25741868
- Rogdi (rogdi atypical leucine zipper): ISO from ClinVar PMID:22424600
- Setd5: ISO from ClinVar PMID:25741868
- Grin1: ISO from ClinVar PMID:25741868
- Sdha: ISO from ClinVar PMID:28492532
- Auts2: ISO from ClinVar PMID:25205402
- Pex6: ISO from ClinVar PMID:15542397
- Dnm1: ISO from ClinVar PMID:25741868
- Aire: ISO from ClinVar PMID:25741868
- Tgm1: ISO from ClinVar PMID:18948357
- Nf1: ISO from ClinVar PMID:10336779
- Trappc11: ISO from ClinVar PMID:25741868
- Ash1l: ISO from ClinVar PMID:25741868
- Larp7: ISO from ClinVar PMID:25741868
- Wac: ISO from ClinVar PMID:25741868
- Aars1: ISO from ClinVar PMID:25741868
- Afg2a (AAA ATPase AFG2A): ISO from ClinVar PMID:25741868
- Stxbp1: ISO from ClinVar PMID:18414213
- Rpain (RPA interacting protein): ISO from ClinVar PMID:25741868
- Ltbp1: ISO from ClinVar PMID:25741868
- Magel2: ISO from ClinVar; ISO from ClinVar PMID:25473036
- Smarca2: ISO from ClinVar PMID:22366787

Genes annotated directly: ISO from ClinVar (123):
Adar, Adgrb3, Ahdc1, Ammecr1, Ank3, Anks3, Arid2, Bcl11a, Bod1, Brd4, Brpf1, Cacna1d, Ccdc120, Champ1, Clcn4, Clcn5, Clgn, Clic4, Clip1, Cog4, Col27a1, Col3a1, Copb1, Cpz, Ddx11,
Dennd4b, Dnah17, Dvl3, Edem3, Fanca, Fbrs, Fgf18, Fitm2, Foxa2, Frmpd4, Gabre, Gpd1, Grin2a, Hcfc1, Hkdc1, Hook3, Ints1, Itih6, Kat6a, Kcnd1, Kmt5b, Kpna4, Lama1, Lins1, Mboat7,
Med23, Med24, Msl2, Msto1, mt-Atp6, Mta3, Mthfr, Myo7b, Myo9a, Myt1l, N4bp2l2, Nprl3, Nrp2, Nsd2, Nsmce2, Nsun2, Obscn, Ophn1, Osbp, Oxa1l, Pak3, Pax3, Pdzrn3, Phf20, Phf8,
Piezo2, Pik3c2a, Plxna1, Plxna3, Polr1a, Polr2e, Porcn, Ptpru, Pygb, Rasa3, Rbpj, Ros1, Rpl10, Rps23, Runx1t1, Scaf1, Scn8a, Scyl1, Shank1, Slc17a5, Slc34a3, Slc38a3, Slc7a8, Smc3, Spast,
Srebf2, Srpx, Stat5b, Syne4, Syt12, Taf1, Tcof1, Tgds, Tgfbr1, Tomm7, Tspan7, Tti2, Tubb2a, Ubr4, Usp24, Usp45, Usp51, Vwce, Wasf1, Wdr6, Zfc3h1, Zfp446, Zfp449

Further genes annotated to more specific terms (148):
- Slc5a5 (solute carrier family 5 member 5)
- Gdf5 (growth differentiation factor 5)
- Ttf1 (transcription termination factor 1)
- Ercc3 (ERCC excision repair 3, TFIIH core complex helicase subunit)
- Egr1 (early growth response 1)
- Pappa2 (pappalysin 2)
- Thra (thyroid hormone receptor alpha)
- Ercc2 (ERCC excision repair 2, TFIIH core complex helicase subunit)
- Pnpla7 (patatin like domain 7, lysophospholipase)
- Ghrhr (growth hormone releasing hormone receptor)
- Xylt1 (xylosyltransferase 1)
- Chn1 (chimerin 1)
- Inhbb (inhibin subunit beta B)
- Cnp (2',3'-cyclic nucleotide 3' phosphodiesterase)
- Diaph1 (diaphanous-related formin 1)
- Foxe1 (forkhead box E1)
- Ghrh (growth hormone releasing hormone)
- G6pd (glucose-6-phosphate dehydrogenase)
- Igfals (insulin-like growth factor binding protein, acid labile subunit)
- Rab33b (RAB33B, member RAS oncogene family)
- Esco2 (establishment of sister chromatid cohesion N-acetyltransferase 2)
- Smc5 (structural maintenance of chromosomes 5)
- Arcn1 (archain 1 coat protein complex I subunit delta)
- Ercc1 (ERCC excision repair 1, endonuclease non-catalytic subunit)
- Irs4 (insulin receptor substrate 4)
- Cldn9 (claudin 9)
- Ercc8 (ERCC excision repair 8, CSA ubiquitin ligase complex subunit)
- Ryr2 (ryanodine receptor 2)
- Dlk1 (delta like non-canonical Notch ligand 1)
- Slf2 (SMC5/6 complex localization factor 2)
- Flywch1 (FLYWCH-type zinc finger 1)
- Nkx2-5 (NK2 homeobox 5)
- Gorab (golgin, RAB6-interacting)
- Nsd1 (nuclear receptor binding SET domain protein 1)
- Tkt (transketolase)
- Adamtsl2 (ADAMTS-like 2)
- Prps1 (phosphoribosyl pyrophosphate synthetase 1)
- Cux2 (cut-like homeobox 2)
- B4galt7 (beta-1,4-galactosyltransferase 7)
- Cep152 (centrosomal protein 152)
- Cenpt (centromere protein T)
- Rttn (rotatin)
- Ppargc1a (PPARG coactivator 1 alpha)
- Polr3k (RNA polymerase III subunit K)
- Tshb (thyroid stimulating hormone subunit beta)
- Adh5 (alcohol dehydrogenase 5 (class III), chi polypeptide)
- Pcnt (pericentrin)
- Manf (mesencephalic astrocyte-derived neurotrophic factor)
- Lrrc8c (leucine rich repeat containing 8 VRAC subunit C)
- Plag1 (PLAG1 zinc finger)
- Atr (ATR checkpoint kinase)
- Adamtsl4 (ADAMTS-like 4)
- Ercc6<em1Cgen>
- Iyd (iodotyrosine deiodinase)
- Prickle1 (prickle planar cell polarity protein 1)
- Iqsec1 (IQ motif and Sec7 domain ArfGEF 1)
- Hspg2 (heparan sulfate proteoglycan 2)
- Duoxa2 (dual oxidase maturation factor 2)
- Tbl1x (transducin (beta)-like 1 X-linked)
- Wls (Wnt ligand secretion mediator)
- Trmt10a (tRNA methyltransferase 10A)
- Trpm3 (transient receptor potential cation channel, subfamily M, member 3)
- Tnf (tumor necrosis factor)
- Ccdc8 (coiled-coil domain containing 8 subunit of 3M complex)
- Cript (CXXC repeat containing interactor of PDZ3 domain)
- Spred2 (sprouty-related, EVH1 domain containing 2)
- Fto (FTO, alpha-ketoglutarate dependent dioxygenase)
- Slc26a4 (solute carrier family 26 member 4)
- Ppp1r15b (protein phosphatase 1, regulatory subunit 15B)
- Myh7 (myosin heavy chain 7)
- Lhx3 (LIM homeobox 3)
- Slc16a13 (solute carrier family 16, member 13)
- Tpo (thyroid peroxidase)
- Exosc2 (exosome component 2)
- Grhl2 (grainyhead-like transcription factor 2)
- Tubb1 (tubulin, beta 1 class VI)
- Prim1 (DNA primase subunit 1)
- Myh11 (myosin heavy chain 11)
- Wdr36 (WD repeat domain 36)
- Hbb-b1 (hemoglobin, beta adult major chain)
- Wdr44 (WD repeat domain 44)
- Ngfr (nerve growth factor receptor)
- Mdm2 (MDM2 proto-oncogene)
- Fos (Fos proto-oncogene, AP-1 transcription factor subunit)
- Hmga2 (high mobility group AT-hook 2)
- Dph1 (diphthamide biosynthesis 1)
- Ercc4 (ERCC excision repair 4, endonuclease catalytic subunit)
- Rnpc3 (RNA-binding region (RNP1, RRM) containing 3)
- Spag17 (sperm associated antigen 17)
- Xpa (XPA, DNA damage recognition and repair factor)
- Adnp (activity-dependent neuroprotector homeobox)
- Samd9 (sterile alpha motif domain containing 9)
- Fbxl3 (F-box and leucine-rich repeat protein 3)
- Kcnj10 (potassium inwardly-rectifying channel, subfamily J, member 10)
- Pop1 (POP1 ribonuclease P/MRP subunit)
- Nefl (neurofilament light chain)
- Pax8 (paired box 8)
- Sdr42e1 (short chain dehydrogenase/reductase family 42E, member 1)
- Glis3 (GLIS family zinc finger 3)
- Dph5 (diphthamide biosynthesis 5)
- Atp5pd (ATP synthase peripheral stalk subunit d)
- Hpca (hippocalcin)
- Cul7 (cullin 7)
- Trhr (thyrotropin releasing hormone receptor)
- Nefm (neurofilament medium chain)
- Bmp2 (bone morphogenetic protein 2)
- Igf2 (insulin-like growth factor 2)
- Adamts10 (ADAM metallopeptidase with thrombospondin type 1 motif, 10)
- Ddr2 (discoidin domain receptor tyrosine kinase 2)
- Matn3 (matrilin 3)
- Pam16 (presequence translocase associated motor 16)
- Csgalnact1 (chondroitin sulfate N-acetylgalactosaminyltransferase 1)
- Shh (sonic hedgehog signaling molecule)
- Rbbp8 (RB binding protein 8, endonuclease)
- Igsf1 (immunoglobulin superfamily, member 1)
- Pthlh (parathyroid hormone-like hormone)
- Btk (Bruton tyrosine kinase)
- Ezh2 (enhancer of zeste 2 polycomb repressive complex 2 subunit)
- Foxi1 (forkhead box I1)
- Obsl1 (obscurin like cytoskeletal adaptor 1)
- Dnaaf4 (dynein axonemal assembly factor 4)
- Polr3gl (RNA polymerase III subunit GL)
- Dym (dymeclin)
- Nefh (neurofilament heavy chain)
- Gzf1 (GDNF-inducible zinc finger protein 1)
- Sox3 (SRY-box transcription factor 3)
- H19 (H19 imprinted maternally expressed transcript)
- Otof (otoferlin)
- Ercc6l2 (ERCC excision repair 6 like 2)
- Dna2 (DNA replication helicase/nuclease 2)
- Dph2 (diphthamide biosynthesis 2)
- Gata4 (GATA binding protein 4)
- Foxp2 (forkhead box P2)
- Ercc5 (ERCC excision repair 5, endonuclease)
- Runx2 (RUNX family transcription factor 2)
- Nde1 (nudE neurodevelopment protein 1)
- Bglap (bone gamma-carboxyglutamate protein)
- Zfp711 (zinc finger protein 711)
- Cpap (centrosome assembly and centriole elongation protein)
- Eef2 (eukaryotic translation elongation factor 2)
- Pnpla6 (patatin like domain 6, lysophospholipase)
- Nkx2-1 (NK2 homeobox 1)
- Slc26a7 (solute carrier family 26 member 7)
- Arpc5 (actin related protein 2/3 complex, subunit 5)
- Npc1 (NPC intracellular cholesterol transporter 1)
- Duox2 (dual oxidase 2)
- Nppc (natriuretic peptide C)
- Rmp64 (ribonuclease MRP subunit p64)

Disease: Dwarfism
A genetic or pathological condition that is characterized by short stature and undersize. Abnormal skeletal growth usually results in an adult who is significantly below the average height.
Identifier: DOID:9007661
Synonyms: Nanism; short stature
Parent terms: is a bone development disease; is a endocrine system disease; is a genetic disease
Child terms with annotated genes: congenital hypothyroidism (65); mulibrey nanism (3); Weill-Marchesani syndrome (6); Boomerang dysplasia (1); rapadilino syndrome (1); 3-M syndrome (3); Robinow syndrome (10); Desbuquois dysplasia (2); fibrochondrogenesis (2); isolated growth hormone deficiency (21); Seckel syndrome 1 (3); Seckel syndrome 4 (1); Seckel syndrome 2 (2); Zaki syndrome (1); diphthamide deficiency syndrome (4); Watson syndrome (1); joint laxity, short stature, and myopia (1); otospondylomegaepiphyseal dysplasia, autosomal recessive (2); hypochondroplasia (1); Kniest dysplasia (1); acromesomelic dysplasia (8); Kenny-Caffey syndrome type 2 (2); anauxetic dysplasia (2); AMED syndrome (1); short stature, hearing loss, retinitis pigmentosa, and distinctive facies (1); intellectual developmental disorder with abnormal behavior, microcephaly, and short stature (1); Silverman-Handmaker type dyssegmental dysplasia (1); Dyggve-Melchior-Clausen disease (2); geroderma osteodysplasticum (1); Oliver-McFarlane syndrome (1); metatropic dysplasia (1); parastremmatic dwarfism (1); intellectual developmental disorder with short stature and behavioral abnormalities (1); Aarskog syndrome (1); De Sanctis-Cacchione syndrome (1); spondylometaepiphyseal dysplasia, short limb-hand type (1); spondylometaphyseal dysplasia Megarbane-Dagher-Melike type (1); Silver-Russell syndrome (10); diastrophic dysplasia (2); Cockayne syndrome (11); achondroplasia (19); Growth Hormone Insensitivity with Immune Dysregulation (2); SHORT STATURE, OLIGODONTIA, DYSMORPHIC FACIES, AND MOTOR DELAY (1); SHORT STATURE, MICROCEPHALY, AND ENDOCRINE DYSFUNCTION (1); Microcephalic Osteodysplastic Primordial Dwarfism (5); Growth Retardation, Developmental Delay, Coarse Facies, and Early Death (1); Short Limb Dwarfism Al Gazali Type (1); Microcephaly, Short Stature, and Polymicrogyria with or without Seizures (1); PRIMORDIAL DWARFISM-IMMUNODEFICIENCY-LIPODYSTROPHY SYNDROME (1); Lessel-Kubisch Syndrome (1); Atelosteogenesis Type 3 (1); Short Stature and Microcephaly with Genital Anomalies (1); Short Stature, Facial Dysmorphism, and Skeletal Anomalies with or without Cardiac Anomalies (2); SHORT STATURE WITH MICROCEPHALY AND DISTINCTIVE FACIES (1); Juberg-Hayward Syndrome (2); INTELLECTUAL DEVELOPMENTAL DISORDER WITH SHORT STATURE, FACIAL ANOMALIES, AND SPEECH DEFECTS (1); SHORT STATURE-MICROGNATHIA SYNDROME (1); SHORT STATURE, DAUBER-ARGENTE TYPE (1); SKELETAL DYSPLASIA, MILD, WITH JOINT LAXITY AND ADVANCED BONE AGE (1); Microcephaly, Short Stature, and Impaired Glucose Metabolism (2)
